Organism: Homo sapiens
Source: Harmonizome dataset HMDB Metabolites of Enzymes
Set type: metabolite
Association: protein-metabolite associations by manual literature curation
Measurement: association by literature curation

Genes (7):
ABCB1, ABCG2, CYP2C8, CYP3A4, CYP3A5, TUBA4A, TUBB1

Set: Cabazitaxel
Link: http://www.hmdb.ca/metabolites/HMDB15672
